Category: Cell cycle: chromosome dynamics: meiotic functions
Species: Caenorhabditis elegans
Database: WormCat

Genes (23):
- spo-11 (DNA topoisomerase (ATP-hydrolyzing);Meiotic recombination protein spo-11)
- htp-2 (HORMA domain-containing protein)
- him-8 (C2H2-type domain-containing protein)
- cosa-1 (Cyclin N-terminal domain-containing protein)
- rog-1 (IRS-type PTB domain-containing protein)
- gcna-1 (Germ cell nuclear acidic-1 protein)
- coh-4 (Rad21/Rec8-like protein C-terminal eukaryotic domain-containing protein)
- zim-3 (C2H2-type domain-containing protein)
- zim-2 (C2H2-type domain-containing protein)
- zhp-3 (Zip homologous protein 3)
- F39C12.1 (GATOR2 complex protein MIO zinc-ribbon like domain-containing protein)
- tim-1 (Protein timeless homolog)
- syp-2 (Biogenesis of lysosome-related organelles complex 1 subunit 1)
- syp-3 (Synaptonemal complex protein 3)
- htp-3 (HORMA domain-containing protein)
- gldr-2 (PAP-associated domain-containing protein)
- coh-3 (Rad21/Rec8-like protein C-terminal eukaryotic domain-containing protein)
- him-3 (HORMA domain-containing protein)
- rec-8 (Meiotic recombination protein rec-8)
- scc-3 (Cohesin subunit scc-3)
- pch-2 (Putative pachytene checkpoint protein 2)
- syp-1 (uncharacterized protein)
- lab-1 (Long arms of the bivalent protein 1)
